ZNF623 (zinc finger protein 623)
Homo sapiens, ChEA3 tissue library, innate immunity

Content: genes co-expressed with the factor in samples of this tissue

Co-expressed genes (300):
ZNF12, KLHL42, FAN1, LSM11, PTPN4, ZNF827, DPY19L2, SCRN3, EBF1, ZKSCAN1, RSPRY1, FBXO45, SPAST, DPF3, TMTC4, NF1, PCNX4, EIF4G3, SNAPC3, MINDY2, NKAPD1, CNPY1, ZNF292, NSD3, DZIP3,
DDX6, DOK6, ZC3H6, PPP2R5E, TPR, ZNF160, TMEM106B, DPY19L3, CLASP1, RSBN1, RAD17, ARHGEF9, ZNF260, MED28, ZNF334, FAM199X, SLC30A9, SOCS7, XKR4, TOP2B, SETD5, BOD1L1, SEPTIN2, IDS, DPYSL2,
USP47, GSK3B, CBX5, CELSR2, PJA2, ZSCAN29, DYNC1H1, HACE1, RALGPS1, SCN2A, ZNF532, MARCHF6, TTC3, FER, ZNF507, TP53BP1, CECR2, ATP9A, PDS5B, MSI2, VGLL4, TAOK1, ATRX, XPR1, AGO1,
TCF12, CDH8, DYNC2H1, RP11-722G7.1, NHLRC2, RPRD1A, ZNF772, SMARCC2, KIAA1549, PCDHB16, UBXN7, SPIN1, NUDT3, CEP97, SCAMP1, GABRG2, IFT81, ARL10, LRATD1, ZNF664, PTPN11, UBN2, AP3B2, PRRC2B, WDR27,
ADGRL3, DHX40, ABI2, CNTNAP3B, RSPH14, EPM2AIP1, CACNA2D2, CHIC1, ZNF605, ZNF354C, ARHGAP35, CHD7, MATR3, SEC61A2, LIX1L, CLCN3, SLC25A36, PIP4K2B, IPO9, MRTFB, KIF3A, CLASP2, FBXW8, ZFYVE9, TRIM2,
CREBZF, PTPRG, HERC2, SPTBN1, CASTOR3P, IFT38, ADAM22, FOXK1, FAT1, AKAP9, ST8SIA1, SACS, USP22, MTX3, AP2B1, MAGI2, CSDE1, ZC3H13, MSL1, RP11-382A20.3, PRKAB2, SIRT3, KIF27, PNMA2, ATP2B4,
SEPTIN7, PCDH15, QKI, ZFP90, SS18L1, RFTN2, PTPN13, CEP290, PCMTD2, NEO1, G3BP2, ZNF154, CACNG8, EGLN1, TNKS, KAT6B, ZFP14, PCYT1B, KLF7, MIB1, ZNF521, GABRB3, DENR, NUCKS1, MYT1L,
LANCL1, CH17-296N19.1, PCLO, APBA2, ZNF558, ACACA, KATNAL1, PYGO1, AFAP1, ZNF606, ZNF512, IMPACT, ARFGEF3, ROBO1, PDE3A, KDM3A, CALB2, CSMD2, CCDC102B, BCL11B, CASC3, ABAT, SCN3B, KIF1B, ZNF608,
ERC1, NDRG4, PNMA8A, CAMK4, CLSTN2, TMEM263, FBXW11, PHF6, DDX17, ADCY6, RAB3C, ADCY1, DYNC2LI1, AS3MT, CNTNAP3, ATCAY, NCKAP1, SLC35E2B, POFUT4, LRRC37BP1, FOXP2, EID1, DDHD2, FLRT3, ANKRD50,
RNF157, DENND5B, CMTM4, FZD3, PCDHB2, HP1BP3, MACROD2, BICD1, FNBP1L, CLSTN1, SMAD5, KLHL7, ZFP30, C22orf46P, KMT2A, TSPAN6, ZMAT3, DYNC1LI2, SCRN1, PGAP4, LNPK, OGA, ADGRL2, TMOD2, PGAP1,
PCDHGB4, ZEB1, DPY19L4, SDK1, TEAD1, RALGPS2, PPP1R9A, FRMD5, MYH10, AFDN, PPP2R2B, NR2F2, CASD1, SEC63, STX1B, ANK2, KLF12, AKT3, THSD7A, CRACD, SKIDA1, RUFY3, NONO, DACH1, NREP,
MAP2, RBFOX2, YLPM1, LMX1B, MBOAT2, PSIP1, CANX, PCDHGC3, PREX2, ENC1, SEPTIN11, HLTF, MAGI3, TMEM178B, MYEF2, FRRS1L, ARK2C, CSRNP3, TMEM108, PLEKHA8, WNK3, ERBB4, DOCK7, CLCC1, ZNF445
